Organism: Homo sapiens
Source: DGIdb

Targets (4):
- SULT1A3 (sulfotransferase family 1A member 3): PharmGKB
- NPIPB8 (nuclear pore complex interacting protein family member B8): PharmGKB
- OPRM1 (opioid receptor mu 1): agonist; GuideToPharmacology, TEND, TdgClinicalTrial
- SLC6A2 (solute carrier family 6 member 2): inhibitor; GuideToPharmacology, TdgClinicalTrial

Compound: TAPENTADOL
